Set: 16151515-TableS4
Species: Homo sapiens
Database: Harmonizome dataset GeneSigDB Published Gene Signatures
Study: PMID:16151515
Link: http://genesigdb.org/genesigdb/signaturedetail.jsp?signatureId=16151515-TableS4
Set type: PubMedID
Association: gene-PubMedID associations by PubMedID of publication reporting gene signature
Measurement: association by data aggregation

Genes (337):
ABCG2, ACVR1B, ADCY9, ADGRE5, ADGRL2, AFDN, AKR1E2, ALDH1A1, ALDH7A1, ALDOC, ALG10B, ANGPT1, ANGPTL1, ANXA5, APOE, APP, AQP1, ARHGAP29, ARHGEF12, ARHGEF17, ARRDC4, BDH2, BEX1, BEX4, BGN,
BNIP3L, BPGM, C9orf152, CA2, CADPS2, CAMK2B, CAV2, CAVIN1, CAVIN4, CBR3, CBX5, CCDC136, CD63, CD9, CDK18, CDKN1C, CENPH, CENPT, CHCHD7, CISH, CLCN2, CLDN12, CLDN22, CLSTN1, COL4A1,
COL4A2, COPZ2, CPA3, CREB3L2, CRK, CTNNAL1, CTSL, CTTN, CYP2J2, CYREN, DACH1, DAG1, DDX39A, DEF8, DEPTOR, DIAPH1, DLG3, DMXL2, DNAJA3, DNAJB4, DOCK9, DST, DSTN, EEF2, EFNA1,
EHBP1, EHD3, ELL2, EMILIN1, EPB41, EPB42, EPS8L2, ERMAP, ERRFI1, ESAM, EVC2, EYA2, F11R, F2R, FAHD2A, FAM110B, FAM171B, FAM32A, FAM3C, FAM89B, FCGRT, FGD1, FGD5, FHL1, FKBP9,
FNBP1L, FOXA3, FOXN3, FSTL1, FXR1, GALNT4, GATA1, GATA2, GDF3, GHR, GJA1, GJB5, GLRX, GLUL, GPD2, GPX8, GRB10, GRB2, GRIN2C, GRTP1, GSTA4, GSTK1, GSTM1, GTF2B, GUCY1A1,
H1-0, HACD4, HBG2, HEATR5A, HK1, HMGB3, HOXA5, HOXB5, HSD17B4, HSD3B7, HTATIP2, HTRA2, ICA1, IFITM1, IFT88, IGF2, IKZF4, IRF6, ISCA1, ITGA6, ITM2A, JAM2, JAM3, JCAD, KANK3,
KLF9, KLHL13, KRT18, KRT19, KRT8, LDB2, LDHB, LIMA1, LOC100652824, LOC728392, LRCH2, LRPAP1, LYZ, MAGED2, MAGEE1, MBOAT2, MEG3, METTL14, MFSD6, MLLT3, MMP15, MMP16, MOSPD1, MPZL1, MRPS34,
MYCN, MYCT1, MYH10, MYL6, NCEH1, NCKAP1, NCOA4, NDN, NDRG2, NDRG3, NDRG4, NEO1, NFE2, NFIA, NHSL2, NOL4L, NPHP1, NPPB, NRBP2, NRIP1, NT5C3A, OBSL1, OTUB2, P2RX1, PALLD,
PAPPA2, PBX1, PBX3, PCMT1, PDE2A, PDGFD, PDK3, PDLIM1, PDXP, PDZD2, PDZK1IP1, PFN2, PHLDB2, PHYH, PJA2, PLD1, PLEKHG1, PLIN3, PLS3, PLXDC2, POLB, POMC, PPIC, PRDM16, PRDX5,
PRKAR2B, PRNP, PROCR, PRPS1, PRR16, PRXL2A, PSMA5, PSMD10, PTGR1, PTGS1, PTGS2, PTN, PTPN13, PTPN14, PYGL, RAB11A, RAB13, RAB27B, RAB38, RBBP9, RBP1, REC8, REG1B, RHBDF1, RHOJ,
RNF128, RO60, RPL6, RYK, S1PR1, SDC2, SDHA, SEC14L1, SEC24D, SELENBP1, SEPTIN8, SERPINA3, SERPINB11, SERPINB6, SESN1, SF3B6, SGCE, SH2B2, SIAH2, SKI, SLAMF1, SLC12A2, SLC6A15, SLC7A8, SLC8A1,
SMARCA2, SMC1A, SNAP23, SNRPN, SOCS2, SORBS2, SORD, SOX18, SOX6, SRGAP3, SRGN, SSX2IP, ST3GAL1, STAT3, STAT4, STIM1, STX17, SUGP2, SULT1A1, SUN1, SVIL, TACSTD2, TAF9B, TBX5, TCAF1,
TCEAL8, TEK, TEX15, TFEC, TGFBR3, TGM2, THY1, TIMP2, TIMP3, TJP1, TLE6, TMED4, TNK2, TP53, TRAF1, TRIM47, TRIM62, TRIQK, TRPC6, TSC22D3, TSPAN32, TUBB3, TUFT1, TXNIP, USP10,
USP39, VAMP5, VAMP8, VKORC1, VNN1, VWF, WBP1L, WFDC2, WLS, ZMYM6, ZNF235, ZNF467
